RNA polymerase II-specific DNA-binding transcription factor binding
Mus musculus, miEAA, miRPathDB GO Molecular function mature

microRNAs (8):
- mmu-let-7a-5p
- mmu-miR-135a-5p
- mmu-miR-135b-5p
- mmu-miR-222-3p
- mmu-miR-5104
- mmu-miR-532-5p
- mmu-miR-582-5p
- mmu-miR-590-5p
